Organism: Homo sapiens
Source: Enrichr library CellMarker 2024
Set type: marker genes of a cell type
Resource: http://bio-bigdata.hrbmu.edu.cn/CellMarker/

Genes (16):
- ANKRD30A (ankyrin repeat domain 30A)
- CD24 (CD24 molecule)
- CD44 (CD44 molecule (IN blood group))
- CDH1 (cadherin 1)
- EPCAM (epithelial cell adhesion molecule)
- ERBB2 (erb-b2 receptor tyrosine kinase 2)
- ESR1 (estrogen receptor 1)
- ETFA (electron transfer flavoprotein subunit alpha)
- FLOT2 (flotillin 2)
- KRT15 (keratin 15)
- KRT23 (keratin 23)
- KRT81 (keratin 81)
- MKI67 (marker of proliferation Ki-67)
- MUC1 (mucin 1, cell surface associated)
- PGR (progesterone receptor)
- SYTL2 (synaptotagmin like 2)

Set: Luminal Epithelial Cell Breast Human
